Ganglioside GT2 (d18:1/26:0)
Homo sapiens, Harmonizome dataset HMDB Metabolites of Enzymes

Link: http://www.hmdb.ca/metabolites/HMDB12050
Set type: metabolite
Association: protein-metabolite associations by manual literature curation
Measurement: association by literature curation

Genes (39):
- B3GNT5 (UDP-GlcNAc:betaGal beta-1,3-N-acetylglucosaminyltransferase 5)
- PIGB (phosphatidylinositol glycan anchor biosynthesis class B)
- PLEKHA8P1 (pleckstrin homology domain containing A8 pseudogene 1)
- NPC2 (NPC intracellular cholesterol transporter 2)
- CD1E (CD1e molecule)
- PIGK (phosphatidylinositol glycan anchor biosynthesis class K)
- GLTP (glycolipid transfer protein)
- CD1A (CD1a molecule)
- PIGG (phosphatidylinositol glycan anchor biosynthesis class G (EMM blood group))
- PIGO (phosphatidylinositol glycan anchor biosynthesis class O)
- PIGU (phosphatidylinositol glycan anchor biosynthesis class U)
- PIGV (phosphatidylinositol glycan anchor biosynthesis class V)
- PIGP (phosphatidylinositol glycan anchor biosynthesis class P)
- GM2A (ganglioside GM2 activator)
- GBA2 (glucosylceramidase beta 2)
- PIGX (phosphatidylinositol glycan anchor biosynthesis class X)
- PIGZ (phosphatidylinositol glycan anchor biosynthesis class Z (Gwada blood group))
- B3GALT5 (beta-1,3-galactosyltransferase 5)
- PIGS (phosphatidylinositol glycan anchor biosynthesis class S)
- GPAA1 (glycosylphosphatidylinositol anchor attachment 1)
- PIGF (phosphatidylinositol glycan anchor biosynthesis class F)
- CPTP (ceramide-1-phosphate transfer protein)
- PIGN (phosphatidylinositol glycan anchor biosynthesis class N)
- PIGH (phosphatidylinositol glycan anchor biosynthesis class H)
- PIGA (phosphatidylinositol glycan anchor biosynthesis class A)
- GLTPD2 (glycolipid transfer protein domain containing 2)
- CD1B (CD1b molecule)
- PIGT (phosphatidylinositol glycan anchor biosynthesis class T)
- PIGY (phosphatidylinositol glycan anchor biosynthesis class Y)
- CD1C (CD1c molecule)
- PIGL (phosphatidylinositol glycan anchor biosynthesis class L)
- PIGC (phosphatidylinositol glycan anchor biosynthesis class C)
- CD1D (CD1d molecule)
- LBP (lipopolysaccharide binding protein)
- PIGW (phosphatidylinositol glycan anchor biosynthesis class W)
- PIGM (phosphatidylinositol glycan anchor biosynthesis class M)
- GBGT1 (globoside alpha-1,3-N-acetylgalactosaminyltransferase 1 (FORS blood group))
- PIGQ (phosphatidylinositol glycan anchor biosynthesis class Q)
- PLEKHA8 (pleckstrin homology domain containing A8)
